Mesenchymal stem cell, Artery
Mus musculus, CellMarker 2.0

Cell Ontology: CL:0000134
Papers: Smooth Muscle Cell phenotypic diversity. Arteriosclerosis, thrombosis, and vascular biology 2019 (PMID 31340668) | Single-Cell Genomics Reveals a Novel Cell State During Smooth Muscle Cell Phenotypic Switching and Potential Therapeutic Targets for Atherosclerosis in Mouse and Human. Circulation 2020 (PMID 32962412)
Tissue: Artery
Condition: normal

Marker genes (3):
- Atxn1 (ataxin 1): reported as Sca1; review (PMID 31340668)
- Eng (endoglin): experiment (PMID 32962412)
- Nt5e (5' nucleotidase, ecto): experiment (PMID 32962412)
